# GO0050930 induction of positive chemotaxis

Organism: Homo sapiens
Source: miEAA, miRWalk GO mature

microRNAs (61):
hsa-miR-1-3p hsa-miR-101-3p hsa-miR-106a-5p hsa-miR-106b-5p hsa-miR-107 hsa-miR-124-3p hsa-miR-125a-5p hsa-miR-126-3p hsa-miR-126-5p hsa-miR-128-3p hsa-miR-133a-3p hsa-miR-134-5p hsa-miR-140-5p hsa-miR-145-5p hsa-miR-146a-5p hsa-miR-147a hsa-miR-150-5p hsa-miR-155-5p hsa-miR-15a-5p hsa-miR-15b-5p hsa-miR-16-5p hsa-miR-17-3p hsa-miR-17-5p hsa-miR-193b-3p hsa-miR-195-5p
hsa-miR-200b-3p hsa-miR-200c-3p hsa-miR-204-5p hsa-miR-205-5p hsa-miR-20a-5p hsa-miR-20b-5p hsa-miR-21-5p hsa-miR-223-3p hsa-miR-23a-3p hsa-miR-24-2-5p hsa-miR-26b-5p hsa-miR-29b-3p hsa-miR-29c-3p hsa-miR-302d-3p hsa-miR-31-5p hsa-miR-330-3p hsa-miR-335-5p hsa-miR-34a-5p hsa-miR-34b-3p hsa-miR-34b-5p hsa-miR-361-5p hsa-miR-372-3p hsa-miR-373-3p hsa-miR-375-3p hsa-miR-378a-3p
hsa-miR-383-5p hsa-miR-424-5p hsa-miR-503-5p hsa-miR-504-5p hsa-miR-505-3p hsa-miR-520g-3p hsa-miR-520h hsa-miR-9-5p hsa-miR-92a-3p hsa-miR-93-5p hsa-miR-98-5p
